# laminin binding (GO:0043236)

Organism: Rattus norvegicus
Source: miEAA, GO Annotations indirect mature

microRNAs (2):
rno-miR-124-3p, rno-miR-29b-3p
